UTP:xylose-1-phosphate uridylyltransferase activity
Arabidopsis thaliana, Gene Ontology annotations

Catalysis of the reaction: alpha-D-xylose 1-phosphate + UTP = UDP-D-xylose + diphosphate.

Identifier: GO:0047338
Parent terms: is a UTP-monosaccharide-1-phosphate uridylyltransferase activity
Aspect: molecular function
Evidence codes: IDA direct assay

Genes annotated directly (1):
- USP (UDP-sugar pyrophosphorylase): enables, IDA PMID:17341835
